# Optic neuritis

Organism: Homo sapiens
Source: Enrichr library Rare Diseases AutoRIF ARCHS4 Predictions
Set type: genes associated with a disease
Resource: https://amp.pharm.mssm.edu/geneshot/

Genes (200):
ACOD1, ACP5, ACSL1, ADA2, ADGRE2, ADORA2A, ADPRH, AMPD3, APOL3, ARAP1, ARHGAP31, ARHGEF11, ARHGEF2, ARRB2, BCL3, C1QA, C1QC, C3AR1, C5AR1, CAPG, CCL3L3, CCR1, CCR5, CCRL2, CD14,
CD163, CD274, CD4, CD40, CD53, CD68, CD86, CEBPB, CH507-9B2.1, CHMP4B, CMKLR1, CREG1, CSF1R, CTSB, CTSD, CTSH, CTSS, CTSZ, CXCL16, CYBA, CYP27A1, CYTH1, CYTH4, DHX58, DRAM1,
EFHD2, EHD1, ELL, EMILIN2, FCER1G, FCGR2B, FCGRT, FERMT3, FLVCR2, FOLR2, FTL, GAA, GBP2, GM2A, GNAI2, GPR132, GPR84, GRAMD1A, GRINA, GRN, HCK, HCLS1, HELZ2, HLA-A, HLA-DMB,
HLA-DRB1, HLA-E, ICAM1, IFI30, IFI35, IFIH1, IFNGR2, IL10RA, IL15RA, IL1RN, IL27, IRF1, IRF5, IRF7, IRF9, ISG20, ITGAX, KCNQ1, KMO, LAMP1, LAP3, LAPTM5, LCP2, LGALS9, LGMN,
LILRB1, LILRB2, LILRB3, LILRB4, LILRB5, LITAF, LYN, MAN2B1, MGAT1, MMP19, MMP9, MOB3C, MSC, MX2, MYO1G, MYO9B, NCF2, NCKAP1L, NFKB1, NFKB2, NFKBIE, NINJ1, NIPAL4, NOD2, NPL,
NR1H3, NUCB1, OAS2, OASL, OGFR, OSCAR, PARP10, PARP12, PFKFB3, PIK3AP1, PIK3R5, PILRA, PIM3, PLAUR, PLEKHM2, PLEKHO1, PLEKHO2, PPP1R18, PRKCD, PSAP, PTK2B, PTPN6, RAB7B, RAPGEF1, RASSF4,
RELB, RHOG, RNASE1, RNF19B, RPS6KA1, SBNO2, SECTM1, SIGLEC1, SIGLEC9, SIRPA, SLAMF1, SLAMF7, SLC15A3, SLC2A6, SLC43A2, SOCS1, SOCS3, SOD2, SPHK1, SPI1, SQOR, SRC, STAB1, STAT5A, STAT6,
STX11, TAP1, TBXAS1, TCIRG1, TFEB, THEMIS2, TICAM1, TLR2, TMEM127, TNF, TNFAIP2, TNFRSF14, TNFRSF1B, TNFSF13, TNIP1, TOM1, TPP1, TRAF1, TRIM25, TYMP, TYROBP, UNC93B1, VAV1, VSIG4, ZC3H12A
